Organism: Homo sapiens
Source: TransmiR v3, ChIP-seq

Level 1: binding at a predicted promoter (1):
- hsa-mir-12136

Transcription factor: SIRT7 (sirtuin 7)
